DG(18:4n3/0:0/22:5n3)
Homo sapiens, Harmonizome dataset HMDB Metabolites of Enzymes

Link: http://www.hmdb.ca/metabolites/HMDB56375
Set type: metabolite
Association: protein-metabolite associations by manual literature curation
Measurement: association by literature curation

Genes (108):
- DGKI (diacylglycerol kinase iota)
- CDS1 (CDP-diacylglycerol synthase 1)
- ROCK2 (Rho associated coiled-coil containing protein kinase 2)
- PLCD1 (phospholipase C delta 1)
- PRKD1 (protein kinase D1)
- PRKCG (protein kinase C gamma)
- PLPP1 (phospholipid phosphatase 1)
- ARHGAP45 (Rho GTPase activating protein 45)
- LIPC (lipase C, hepatic type)
- RAF1 (Raf-1 proto-oncogene, serine/threonine kinase)
- ARHGAP29 (Rho GTPase activating protein 29)
- MYO9B (myosin IXB)
- DGAT2L6 (diacylglycerol O-acyltransferase 2 like 6)
- PLCH2 (phospholipase C eta 2)
- PLPP3 (phospholipid phosphatase 3)
- TRPC6 (transient receptor potential cation channel subfamily C member 6)
- DGKH (diacylglycerol kinase eta)
- CDC42BPB (CDC42 binding protein kinase beta)
- VAV3 (vav guanine nucleotide exchange factor 3)
- PRKCI (protein kinase C iota)
- PITPNM1 (phosphatidylinositol transfer protein membrane associated 1)
- DGAT1 (diacylglycerol O-acyltransferase 1)
- CDC42BPA (CDC42 binding protein kinase alpha)
- STAC3 (SH3 and cysteine rich domain 3)
- MOGAT1 (monoacylglycerol O-acyltransferase 1)
- SLC27A1 (solute carrier family 27 member 1)
- SGMS1 (sphingomyelin synthase 1)
- PLCH1 (phospholipase C eta 1)
- PRKCA (protein kinase C alpha)
- CHPT1 (choline phosphotransferase 1)
- TRPC3 (transient receptor potential cation channel subfamily C member 3)
- PNLIPRP1 (pancreatic lipase related protein 1)
- AKAP13 (A-kinase anchoring protein 13)
- KSR2 (kinase suppressor of ras 2)
- PGS1 (phosphatidylglycerophosphate synthase 1)
- DGAT2 (diacylglycerol O-acyltransferase 2)
- ARHGEF28 (Rho guanine nucleotide exchange factor 28)
- DGKE (diacylglycerol kinase epsilon)
- PRKD3 (protein kinase D3)
- PRKD2 (protein kinase D2)
- TRPC7 (transient receptor potential cation channel subfamily C member 7)
- GAL3ST1 (galactose-3-O-sulfotransferase 1)
- PLCB4 (phospholipase C beta 4)
- CDC42BPG (CDC42 binding protein kinase gamma)
- UNC13A (unc-13 homolog A)
- PNLIP (pancreatic lipase)
- PLCD4 (phospholipase C delta 4)
- RASGRP2 (RAS guanyl releasing protein 2)
- PNPLA2 (patatin like domain 2, triacylglycerol lipase)
- PLCB1 (phospholipase C beta 1)
- DGKQ (diacylglycerol kinase theta)
- PRKCH (protein kinase C eta)
- PRKCZ (protein kinase C zeta)
- DAGLA (diacylglycerol lipase alpha)
- LIPE (lipase E, hormone sensitive type)
- PLCD3 (phospholipase C delta 3)
- UNC13B (unc-13 homolog B)
- RASSF1 (Ras association domain family member 1)
- PRKCD (protein kinase C delta)
- DGKD (diacylglycerol kinase delta)
- AWAT2 (acyl-CoA wax alcohol acyltransferase 2)
- PLCE1 (phospholipase C epsilon 1)
- CEL (carboxyl ester lipase)
- DGKA (diacylglycerol kinase alpha)
- PLPP2 (phospholipid phosphatase 2)
- PNPLA4 (patatin like domain 4, phospholipase and triacylglycerol lipase)
- PLCG1 (phospholipase C gamma 1)
- PLEKHM3 (pleckstrin homology domain containing M3)
- LIPF (lipase F, gastric type)
- BRAF (B-Raf proto-oncogene, serine/threonine kinase)
- DAGLB (diacylglycerol lipase beta)
- PNPLA3 (patatin like domain 3, 1-acylglycerol-3-phosphate O-acyltransferase)
- MOGAT2 (monoacylglycerol O-acyltransferase 2)
- PLCZ1 (phospholipase C zeta 1)
- CDIPT (CDP-diacylglycerol--inositol 3-phosphatidyltransferase)
- PLCG2 (phospholipase C gamma 2)
- UNC13C (unc-13 homolog C)
- VAV2 (vav guanine nucleotide exchange factor 2)
- PLCB3 (phospholipase C beta 3)
- DGKB (diacylglycerol kinase beta)
- CDS2 (CDP-diacylglycerol synthase 2)
- SGMS2 (sphingomyelin synthase 2)
- AGK (acylglycerol kinase)
- PLCB2 (phospholipase C beta 2)
- CIT (citron rho-interacting serine/threonine kinase)
- PRKCB (protein kinase C beta)
- ARAF (A-Raf proto-oncogene, serine/threonine kinase)
- TNS2 (tensin 2)
- RAPGEF2 (Rap guanine nucleotide exchange factor 2)
- DEF8 (differentially expressed in FDCP 8 homolog)
- PLEKHM1 (pleckstrin homology and RUN domain containing M1)
- ROCK1 (Rho associated coiled-coil containing protein kinase 1)
- DGKK (diacylglycerol kinase kappa)
- KSR1 (kinase suppressor of ras 1)
- LIPG (lipase G, endothelial type)
- AWAT1 (acyl-CoA wax alcohol acyltransferase 1)
- ARHGEF2 (Rho/Rac guanine nucleotide exchange factor 2)
- RASGRP1 (RAS guanyl releasing protein 1)
- PNLIPRP3 (pancreatic lipase related protein 3)
- GMIP (GEM interacting protein)
- PRKCQ (protein kinase C theta)
- RASGRP4 (RAS guanyl releasing protein 4)
- LPL (lipoprotein lipase)
- PRKCE (protein kinase C epsilon)
- PCYT1A (phosphate cytidylyltransferase 1A, choline)
- MOGAT3 (monoacylglycerol O-acyltransferase 3)
- DGKG (diacylglycerol kinase gamma)
- PNLIPRP2 (pancreatic lipase related protein 2 (gene/pseudogene))
